Organism: Homo sapiens
Source: Enrichr library PFOCR Pathways 2023
Set type: genes read from a pathway figure of a published paper
Resource: https://pfocr.wikipathways.org/

Genes (54):
HBEGF, PTGS2, ARHGDIB, GFAP, SDC1, CD40, ACOX2, SHOX, TUBB2A, UBE2C, ZWINT, CELF2, LTBP1, NUSAP1, GMNN, TUBB4B, IGFBP1, CCNA2, PTGER4, STC1, NR4A3, SLFN11, NFATC2, EREG, PRDM1,
MLXIPL, GADD45B, TPX2, CALR, ARRB1, PTGES, CILP, PTGDS, BUB1, CP, CCN1, ADRB2, ADAMTS15, ADAMTS14, CXCL12, ERCC6, CD14, USP2, APOE, MKI67, PTGIS, STEAP4, PTX3, PPARG, TLR4,
SKA3, CSGALNACT1, AURKA, PTTG1

Gene set: PMC6097257 F7
Study: PMC6097257
